Organism: Schizosaccharomyces pombe
Source: PomBase single-locus phenotype annotations

Genes whose perturbation gives this phenotype (2):
- klp6 (kinesin-8 family plus-end directed microtubule motor Klp6): klp6delta (deletion, microscopy) PMID:27146110
- klp5 (kinesin-8 family plus-end directed microtubule motor Klp5): klp5delta (deletion, microscopy) PMID:27146110

Phenotype: fluctuating mitotic spindle length
A cell phenotype in which a mitotic spindle assembles, but then undergoes large changes in length, instead of remaining at a constant length or gradually elongating.
Identifier: FYPO:0006049
Synonyms: fluctuating mitotic spindle length during vegetative growth
Parent terms: is a unstable mitotic spindle
